# actin rod assembly

Organism: Rattus norvegicus
Source: Gene Ontology annotations
Aspect: biological process
Evidence codes: ISO sequence orthology

The assembly of actin rods, a cellular structure consisting of parallel, hexagonally arranged actin tubules.

Genes annotated directly (2):
- Pdxp (pyridoxal phosphatase): acts upstream of or within, ISO
- Hsp90b1 (heat shock protein 90 beta family member 1): acts upstream of or within, ISO

Identifier: GO:0031247
Parent terms: is a actin filament bundle assembly
